# FIBIN

Organism: Homo sapiens
Source: miEAA, NPInter mature

microRNAs (18):
- hsa-miR-1253
- hsa-miR-125a-3p
- hsa-miR-1276
- hsa-miR-1323
- hsa-miR-138-2-3p
- hsa-miR-224-3p
- hsa-miR-26a-1-3p
- hsa-miR-26a-2-3p
- hsa-miR-330-3p
- hsa-miR-4275
- hsa-miR-485-3p
- hsa-miR-499a-3p
- hsa-miR-548o-3p
- hsa-miR-567
- hsa-miR-587
- hsa-miR-625-3p
- hsa-miR-668-3p
- hsa-miR-7-1-3p
